PFOCR Pathways 2023
Organism: Homo sapiens
Source: Enrichr
Each entry lists genes read from a pathway figure of a published paper.

PMC3861374 F4: HGF, PTEN, MET, EGFR, IGF1R
PMC4650856 F4: LEF1, SMAD3, CTNND1, AMACR, CDH1, CTNNB1, TCF7
PMC5751361 F12: SMAD3, SMAD2, SMAD4, GRB2, SMAD7
PMC3862694 F10: IRS1, RHEB, IRS2, PTEN, TSC2, TSC1, PDK1
PMC3863464 F6: MYD88, TRAF6, IRAK1, IRAK4, TLR4
PMC3863730 F6: MYD88, TRAF6, IRAK1, IRAK4, TLR4
PMC3863956 F1: CAT, SHC1, GAB1, SOST, HRAS, GRB2, NGF
PMC3863956 F2: PIK3CA, ERBB2, HRAS, KRAS, PIK3R2, GRB2
PMC3864081 F1: MYD88, IRF3, NOD1, TIRAP, NOD2, IRF7
PMC3864579 F1: BCR, IL4, CD40, IL21, CD4, APC, CD28, CXCR5
PMC3865857 F1: ELOVL2, SCD, ELOVL5, FASN, TECR, MLYCD, FADS2, FADS1
PMC4905289 F2: SMAD4, HSPA5, MSI2, TGFBR2, TGFBR3
PMC2912210 F1: MYC, FOS, NF1, BRAF, ARAF, GRB2, ELK1, EGFR
PMC3270444 F5: MYD88, SRC, TBK1, SYK, TRAF6, IRF3, FOS, TLR4
PMC3611005 F10: HDAC5, HDAC4, CRTC2, SIK2, SIK3, HDAC9, HDAC7
PMC3866828 F3: CASP8, MAVS, CASP9, IRF3, CASP3, IRF7
PMC6539991 F4: PCNA, BAD, BCL2, FYN, VEGFA, CDC20
PMC6614129 F3: GSK3B, HDAC1, HDAC2, BAD, SPHK1, TRAF2
PMC2694804 F2: VANGL2, PDGFRA, SHH, SMO, PDGFA
PMC4412127 F1: GSK3B, STAT3, IRF3, SUFU, IRF7, EGFR, FGFR2, GLI3
PMC3870072 F5: RET, RELA, SP1, SMURF2, MAK, FOS, RAN, PAX2
PMC3870290 F4: APP, MED12, LBP, IDE, C3
PMC3871617 F5: BCR, CAV3, CAV2, CAV1, STOM, CD38, APLN
PMC3871639 F5: SMAD5, SMAD4, TMPRSS6, STAT3, SMAD1, BMP6
PMC3871884 F8: TGFB1, SRC, CDH1, HIF1A, EGFR
PMC3872233 F4: MYD88, IRF3, IRAK1, IRAK4, TLR4
PMC3874316 F7: NQO1, MAF, KEAP1, BCL2, BAX
PMC3874419 F1: PTEN, MET, MAPK1, BRAF, KRAS, MTOR, EGFR, MDM2
PMC3874419 F4: GSK3B, DUSP1, PTEN, HES1, EGFR
PMC4831128 F6: RXRA, ABCA1, PPARA, NR1H3, PPARG, ABCG1, APOE, NPC1
PMC3874812 F8: MYD88, SRC, TRAF6, CAV1, IRAK1, IRAK4, CD14, TLR4
PMC3874981 F3: LEF1, APC, TCF7, LRP5, ROR2
PMC3874981 F5: LEF1, NELL1, APC, SMO, TCF7, LRP5
PMC3875243 F1: BMPR2, SI, CIT, PDGFB, KY, TGFBR2, C2
PMC3875403 F6: GSK3B, GSK3A, XIAP, PTEN, PDK1
PMC3875462 F1: RHEB, STRADA, PTEN, TSC2, TSC1
PMC3875463 F1: RHEB, STRADA, PIK3CA, AKT3, PTEN
PMC4075065 F1: IRS1, IRS2, AKT3, AKT1, AKT2, IRS4, MTOR
PMC3875676 F4: STK33, ERBB2, MYC, KRAS, EGFR
PMC3875894 F3: HOXA9, RHEB, TSC2, TSC1, BRAF, RICTOR, PDK1, MTOR
